GPI anchor phospholipase D activity
Macaca mulatta, Gene Ontology annotations

Catalysis of the reaction: glycoprotein phosphatidylinositol + H2O = phosphatidate + glycoprotein inositol, by cleavage of the second phosphodiester bond between the phosphate and phospholipid.

Identifier: GO:0004621
Synonyms: glycoprotein-phosphatidylinositol phosphatidohydrolase activity; glycosylphosphatidyl inositol-anchor protein phospholipase D activity; GPI-PLD activity
Parent terms: is a D-type glycerophospholipase activity
Aspect: molecular function
Evidence codes: IBA biological aspect of ancestor; IEA electronic annotation

Genes annotated directly (1):
- GPLD1 (glycosylphosphatidylinositol specific phospholipase D1): enables, IBA; IEA
